Organism: Mus musculus
Source: Rat Genome Database disease ontology annotations
Evidence codes: IAGP association of genotype and phenotype; ISO sequence orthology

Genes annotated directly (1):
- Ltbp3 (latent transforming growth factor beta binding protein 3): IAGP from MouseDO; ISO from CTD; ISO from OMIM; 1 more

Disease: brachyolmia-amelogenesis imperfecta syndrome
A syndrome characterized by skeletal dysplasia (broad ilia, elongated femoral necks with coxa valga, scoliosis), mild platyspondyly, short trunked short stature, and amelogenesis imperfecta that has material basis in autosomal recessive inheritance of homozygous or compound heterozygous mutation in the latent transforming growth factor beta binding protein 3 gene (LTBP3) on chromosome 11q13.
Identifier: DOID:0090143
Synonyms: DASS; dental anomalies and short stature; platyspondyly with amelogenesis imperfecta; selective tooth agenesis 6; skeletal dysplasia with amelogenesis imperfecta and platyspondyly; STHAG6
Parent terms: is a brachyolmia; is a autosomal recessive disease; is a amelogenesis imperfecta; is a syndrome
